Disease: congenital myopathy 20
Species: Mus musculus
Database: Alliance of Genome Resources disease annotations
Description: A congenital myopathy that has material basis in homozygous or compound heterozygous mutation in the RYR3 gene on chromosome 15q13 and that shows wide phenotypic variability. Some patients present in early childhood with proximal muscle weakness affecting the lower and upper limbs resulting in difficulties running and climbing, whereas others present soon after birth with congenital limb or distal contractures.
Identifier: DOID:0081352
Synonyms: CMYO20; CMYP20
Parent terms: is a autosomal recessive disease; is a congenital myopathy
Evidence codes: IEA electronic annotation

Associated genes (1):
- Ryr3 (ryanodine receptor 3): implicated via orthology, IEA based on RYR3 (Hsa)
